# Schinzel type phocomelia

Organism: Rattus norvegicus
Source: Rat Genome Database disease ontology annotations
Evidence codes: ISO sequence orthology

A syndrome characterized by severe malformations of upper and lower limbs, severely hypoplastic pelvis, and abnormal genitalia that has material basis in homozygous or compound heterozygous mutation in the WNT7A gene on chromosome 3p25.1.

Genes annotated directly (1):
- Wnt7a (Wnt family member 7A): ISO from CTD; ISO from OMIM; ISO from ClinVar PMID:25741868

Identifier: DOID:0112181
Synonyms: AARRS; Al-Awadi/Raas-Rothschild/Schinzel phocomelia syndrome; Al-Awadi/Raas-Rothschild syndrome; Al Awadi Syndrome; Al Awadi Teebi Farag syndrome; aplasia/hypoplasia of limbs and pelvis
Parent terms: is a autosomal recessive disease; is a amenorrhea; is a syndrome; is a osteochondrodysplasia; is a Ectromelia
